ZNF696 (zinc finger protein 696)
Homo sapiens, ChEA3 tissue library, hematopoietic

Content: genes co-expressed with the factor in samples of this tissue

Co-expressed genes (300):
YWHAEP5 ATP5PBP5 RPL30P13 NRBF2P4 SPDEF RP11-82O19.2 PM20D1 RPL18AP17 AC090625.1 TSEN34 CACNB3 ZNF75BP RPL6P8 NKAIN4 CATSPERQ CCNYL1 MRPS5P3 SULT2A1 SAR1AP4 TNPO1P1 RPL12P29 SENP1 SHQ1 PDP1 CHST6
ZFAND2B IQANK1 PRR5 CTB-23I7.2 RP5-933K21.2 PCDHB1 UNC45B C1DP1 TSLIG3C USP37 RBM22P2 SSTR2 CTD-2381F24.1 ZNF774 RPL36AP21 CPT1C MOBP SCIN CFAP221 HTR3B LGSN BBS12 RP11-504P24.3 GSTT4 ANKLE1
SLC28A2 RNF170 BHMT2 ATP6V0D2 MOGAT3 DACT3 RP11-715I4.1 SPACA7 ONECUT3 SLC35B4 SLC16A10 RERG CLCN2 DRAXIN PLEKHH3 CELA2A YWHAQP5 FAM3A TFAP4 DDX25 NPFFR1 PLA2G4C TYRO3 LYPD5 TMC7
AC073065.3 PNMA2 MAPT MOCOS RNF207 CCDC40 HAMP TTI1 MZT2A IL12RB1 DDX10 GGT6 SKA1 PROSER3 SLC52A1 CCR4 RP1-76C18.1 CTB-50L17.14 ZNF320 ADAM29 ADGRA1 PRR27 MALL CA5A FBXO27
TRPM4 DENND2A AKR1D1 WNK4 CCDC27 RP11-101P17.14 AARD KCNH6 HSPA4L SLC29A4 ZNF382 KRT10-AS1 GIPR CLDN4 CFAP74 LRTOMT PCDHGA8 FUT2 RP1-34L19.1 PCDHB9 RP11-147L13.7 RP11-2I17.1 TIPE1 FBXW10 HSPE1P7
ARK2C RP11-680E19.1 SH2D3A SNRPEP4 CEP126 DMWD UQCRHL RP11-382D8.5 ZNF969P ABCA17P RAP1BP3 HAP1 ALDH8A1 BMPR1A ATCAY ZNF527 ARHGEF4 RP11-484L7.1 LLNLF-187D8.1 GSTCD SLC19A4P C1QTNF6 C3orf70 MDS2 PLPP2
CHST5 PDE4C PARD6G RBFOX3 PCTP CCDC198 ZIM3 FITM2 CTC-543D15.1 PLA2G10 RPL15P3 SLC1A6 CATSPERG MYO15A RPL23AP48 CENPV TCF23 MISO1 P2RX5-TAX1BP3 GALR1 RP11-229P13.2 PPP1R13L SLC13A1 RP11-15G8.1 ASAP3
ZNF674 ADAMTS4 APBA3 GLB1L2 ZSCAN4 RP11-380G5.3 IYD TMPRSS4 RP11-354K4.1 CLUL1 RPLP0P2 SYP SAMD5 ZDHHC8BP LINC03042 ATP6AP1L ASB18 ZNF716 MAST1 SHOX GPLD1 AP4S1 RP1-296G17.3 CEACAM19 CACNA1A
DNAJC5B RSPH10B ZNF724 PAK4 MYH7B SOX13 USHBP1 AS3MT SPIRE2 HMGB1P39 LRTM1 PCDHA5 TONSL HECW1 ADGRG2 TMEM130 EEF1A1P11 AFG1L NICN1 SLC1A2 OPA3 AC016712.1 ZNF283 INKA2 ANKS4B
GTF2IRD1 AGMAT RPP14 RGS9 ZNF843 GRAMD2A SLC13A5 CFAP92 DNAL1 SHROOM1 FER1L4 SLC36A3 TACC2 GTF2IP7 HUNK LYRM7 GCM1 LEP FAM227A RSPH10B2 ZNF713 SNX15 TRPV3 DENND2C TPM3P2
FAM110D MTND4P30 POPDC1 MOCS3 FBXO48 TINCR EEF1A1P9 LRRC74B C20orf144 GINS3 HERC2P8 OAZ3 OPRD1 HERC2P5 KSR2 ANKS1B RP11-209M4.1 ZNF526 BRDT CCDC142 COA7 ATP1B4 RPL21P122 ZNF583 AC008686.1
HCN1 TPTE2P6 FGD5P1 SCN3B ZNF221 PCDHA9 RP11-568K15.1 RAD52 VSTM2A ZNF114 C2orf92 KIRREL3 LONRF2 SHISAL2A SANBR SAXO5 KIF18B BCAS4 HFE TMEM191C GPR85 DBP SLC35E3 FBLIM1 XXBAC-BCX105G6.12
